GPD1 (Homo sapiens): relations recorded in curated interaction databases

GPD1 interacts with ACO2 (BioGRID) [PMID 26344197]; ACTG1 (BioGRID) [PMID 23160995]; AGO2 (BioGRID) [PMID 29955039]; FAM25A (BioGRID) [PMID 32296183]; FAM25C (IntAct/BioGRID) [PMID 32296183]; FAM25G (BioGRID) [PMID 32296183]; FAS (BioGRID) [PMID 33961781]; FH (BioGRID) [PMID 26344197]; GK (BioGRID) [PMID 21988832]; GNPNAT1 (BioGRID) [PMID 26344197]; GPD1L (IntAct/BioGRID) [PMID 28514442, 33961781]; IDH3B (IntAct/BioGRID) [PMID 28514442, 33961781]; MDH1 (HPRD) [PMID 10190973]; NMD3 (IntAct/BioGRID) [PMID 28514442]; PCNA (IntAct) [PMID 26030842]; POMP (IntAct/BioGRID) [PMID 23414517]; PTN (IntAct/BioGRID/HPRD) [PMID 16169070]; SCO2 (BioGRID) [PMID 33961781]; SLC27A2 (BioGRID) [PMID 33961781]; TGDS (BioGRID) [PMID 33961781]; TRIM67 (BioGRID) [PMID 36215168]; ZRANB1 (BioGRID) [PMID 35944360].